regulation of heparan sulfate proteoglycan biosynthetic process
Canis lupus familiaris, Gene Ontology annotations

Any process that modulates the rate, frequency or extent of heparan sulfate proteoglycan biosynthesis. Heparan sulfate proteoglycan biosynthetic processes are the chemical reactions and pathways resulting in the formation of the heparan sulfate proteoglycan, which consists of a core protein linked to a heparan sulfate glycosaminoglycan. The heparan sulfate chain is composed of the repeating disaccharide unit beta-(1,4)-N-acetyl-D-glucosamine-alpha-(1,4)-hexuronic acid.

Identifier: GO:0010908
Parent terms: is a regulation of protein O-linked glycosylation
Regulates: regulates heparan sulfate proteoglycan biosynthetic process
Child terms with annotated genes: positive regulation of heparan sulfate proteoglycan biosynthetic process (3)
Aspect: biological process
Evidence codes: IEA electronic annotation

Genes annotated directly (1):
- TM9SF2 (transmembrane 9 superfamily member 2): involved in, IEA

Further genes annotated to more specific terms (3):
- CTNNB1 (catenin beta 1)
- PXYLP1 (2-phosphoxylose phosphatase 1)
- TCF7L2 (transcription factor 7 like 2)
